# abnormal cellular respiration

Organism: Mus musculus
Source: Mouse Genome Informatics, Mammalian Phenotype annotations of single-gene genotypes

anomaly in the enzymatic release of energy from organic compounds (especially carbohydrates and fats) which either requires oxygen (aerobic respiration) or does not (anaerobic respiration)

Genes whose perturbation gives this phenotype (49):
- 4930590J08Rik (RIKEN cDNA 4930590J08 gene): 4930590J08Rik<em1Qsh>/4930590J08Rik<em1Qsh> PMID:36331537
- Acadvl (acyl-Coenzyme A dehydrogenase, very long chain): Acadvl<tm1Vje>/Acadvl<tm1Vje> PMID:16199475
- Aldh2 (aldehyde dehydrogenase 2, mitochondrial): Aldh2<tm1Kaw>/Aldh2<tm1Kaw> PMID:10913633
- Atpaf1 (ATP synthase mitochondrial F1 complex assembly factor 1): Atpaf1<em1Cya>/Atpaf1<em1Cya> PMID:34375736
- Bcs1l (BCS1 homolog, ubiquinol-cytochrome c reductase complex chaperone): Bcs1l<tm1.1Levp>/Bcs1l<tm1.1Levp> PMID:21274865
- Bscl2 (BSCL2 lipid droplet biogenesis associated, seipin): Bscl2<tm1.1Lchan>/Bscl2<tm1.1Lchan> PMID:22269949
- C5ar2 (complement component 5a receptor 2): C5ar2<tm1Gdy>/C5ar2<tm1Gdy> PMID:17641279
- Cav1 (caveolin 1, caveolae protein): Cav1<tm1Mls>/Cav1<tm1Mls> PMID:22326219
- Cavin3 (caveolae associated 3): Cavin3<tm1Pemi>/Cavin3<tm1Pemi> PMID:24069528
- Cers6 (ceramide synthase 6): Cers6<tm1.1Arte>/Cers6<tm1.1Arte> PMID:25295788
- Ckm (creatine kinase, muscle): Ckm<tm1Bew>/Ckm<tm1Bew> PMID:8358791
- Clpp (caseinolytic mitochondrial matrix peptidase proteolytic subunit): Clpp<Gt(IST11134F10)Tigm>/Clpp<Gt(IST11134F10)Tigm> PMID:23851121; Clpp<Gt(IST13563G11)Tigm>/Clpp<Gt(IST13563G11)Tigm> PMID:23851121
- Cox7a1 (cytochrome c oxidase subunit 7A1): Cox7a1<tm1Hutt>/Cox7a1<tm1Hutt> PMID:22119795
- Cox7a2l (cytochrome c oxidase subunit 7A2 like): Cox7a2l<Gt(OST241316)Lex>/Cox7a2l<Gt(OST241316)Lex> PMID:23857330
- Cycs (cytochrome c, somatic): Cycs<tm1Wlm>/Cycs<tm1Wlm> PMID:10830166
- Dnm1l (dynamin 1-like): Dnm1l<Py>/Dnm1l<+> PMID:20585624
- Dusp1 (dual specificity phosphatase 1): Dusp1<tm1Brv>/Dusp1<tm1Brv> PMID:16814733
- Esrra (estrogen related receptor, alpha): Esrra<tm1Vgi>/Esrra<tm1Vgi> PMID:17229846
- Gyg1 (glycogenin 1): Gyg1<tm1a(KOMP)Wtsi>/Gyg1<tm1a(KOMP)Wtsi> PMID:28683291
- Hspb2 (heat shock protein family B (small) member 2): Hspb2<tm1.1Ijb>/Hspb2<tm1.1Ijb> PMID:22870288
- Hspb8 (heat shock protein family B (small) member 8): Hspb8<tm1.1Depr>/Hspb8<tm1.1Depr> PMID:21747053
- Il2 (interleukin 2): Il2<tm1Hor>/Il2<tm1Hor> PMID:22590468
- Immp2l (IMP2 inner mitochondrial membrane peptidase-like (S. cerevisiae)): Immp2l<Tg(Tyr)979Ove>/Immp2l<Tg(Tyr)979Ove> PMID:18094351
- Jmjd8 (jumonji domain containing 8): Jmjd8<tm1(KOMP)Vlcg>/Jmjd8<tm1(KOMP)Vlcg> PMID:27199445
- Lacc1 (laccase domain containing 1): Lacc1<tm1a(KOMP)Wtsi>/Lacc1<tm1a(KOMP)Wtsi> PMID:27478939
- Lamp2 (lysosomal-associated membrane protein 2): Lamp2<tm1Psa>/Lamp2<tm1Psa> PMID:28526246
- mt-Nd2 (NADH dehydrogenase 2, mitochondrial): mt-Nd2<m1> PMID:17189252
- mt-Nd6 (NADH dehydrogenase 6, mitochondrial): mt-Nd6<m3Dwa> PMID:23129651
- Mterf2 (mitochondrial transcription termination factor 2): Mterf2<Gt(OST453159)Lex>/Mterf2<Gt(OST453159)Lex> PMID:19490905
- Nln (neurolysin (metallopeptidase M3 family)): Nln<Gt(NPX481)Byg>/Nln<Gt(NPX481)Byg> PMID:24719317
- Npl (N-acetylneuraminate pyruvate lyase): Npl<em1Avps>/Npl<em1Avps> PMID:37390204; Npl<em2Avps>/Npl<em2Avps> PMID:37390204
- Park7 (Parkinson disease (autosomal recessive, early onset) 7): Park7<tm1Tmd>/Park7<tm1Tmd> PMID:17766438
- Pdss2 (prenyl (solanesyl) diphosphate synthase, subunit 2): Pdss2<kd>/Pdss2<kd> PMID:18437205
- Pink1 (PTEN induced putative kinase 1): Pink1<tm1Lex>/Pink1<tm1Lex> PMID:19285945; Pink1<tm1Aub>/Pink1<tm1Aub> PMID:19492057
- Ppargc1a (peroxisome proliferative activated receptor, gamma, coactivator 1 alpha): Ppargc1a<tm1Brsp>/Ppargc1a<tm1Brsp> PMID:15454086; Ppargc1a<tm1Dpk>/Ppargc1a<tm1Dpk> PMID:15760270
- Prdx5 (peroxiredoxin 5): Prdx5<tm1.1(KOMP)Vlcg>/Prdx5<tm1.1(KOMP)Vlcg> PMID:30044981
- Pten (phosphatase and tensin homolog): Pten<tm1.1Yxy>/Pten<tm1.1Yxy> PMID:29969932
- Serac1 (serine active site containing 1): Serac1<em1Bcgen>/Serac1<em1Bcgen> PMID:35235340
- Sirt1 (sirtuin 1): Sirt1<tm1Mcby>/Sirt1<tm1Mcby> PMID:18335035
- Sirt3 (sirtuin 3): Sirt3<tm1.1Cxd>/Sirt3<tm1.1Cxd> PMID:18794531
- Slc25a12 (solute carrier family 25 (mitochondrial carrier, Aralar), member 12): Slc25a12<Gt(OST123999)Lex>/Slc25a12<Gt(OST123999)Lex> PMID:28429368
- Tecrl (trans-2,3-enoyl-CoA reductase-like): Tecrl<em1Bcgen>/Tecrl<em1Bcgen> PMID:35577932
- Them5 (thioesterase superfamily member 5): Them5<tm1Hem>/Them5<tm1Hem> PMID:22586271
- Top1mt (DNA topoisomerase 1, mitochondrial): Top1mt<tm1.1Hlzh>/Top1mt<tm1.1Hlzh> PMID:22911747
- Txn2 (thioredoxin 2): Txn2<Gt(OST69169)Lex>/Txn2<Gt(OST69169)Lex> PMID:12529397
- Txnip (thioredoxin interacting protein): Txnip<tm1.1Road>/Txnip<tm1.1Road> PMID:18322014
- Ucp2 (uncoupling protein 2 (mitochondrial, proton carrier)): Ucp2<tm1Lowl>/Ucp2<tm1Lowl> PMID:15634780
- Ucp3 (uncoupling protein 3 (mitochondrial, proton carrier)): Ucp3<tm1Lowl>/Ucp3<tm1Lowl> PMID:10748196
- Usp30 (ubiquitin specific peptidase 30): Usp30<tm1.1Tac>/Usp30<tm1.1Tac> PMID:32142684

Further genes annotated to more specific terms (108):
- Abcg2 (ATP binding cassette subfamily G member 2 (Junior blood group))
- Acacb (acetyl-Coenzyme A carboxylase beta)
- Acss1 (acyl-CoA synthetase short-chain family member 1)
- Adipoq (adiponectin, C1Q and collagen domain containing)
- Afg3l2 (AFG3-like AAA ATPase 2)
- Aifm1 (apoptosis-inducing factor, mitochondrion-associated 1)
- Ak1 (adenylate kinase 1)
- Alkbh7 (alkB homolog 7)
- Angel2 (angel homolog 2)
- Apaf1 (apoptotic peptidase activating factor 1)
- Bco2 (beta-carotene oxygenase 2)
- C1qbp (complement component 1, q subcomponent binding protein)
- Camkmt (calmodulin-lysine N-methyltransferase)
- Casp9 (caspase 9)
- Cat (catalase)
- Cd163 (CD163 antigen)
- Cdk5rap1 (CDK5 regulatory subunit associated protein 1)
- Chchd10 (coiled-coil-helix-coiled-coil-helix domain containing 10)
- Chchd4 (coiled-coil-helix-coiled-coil-helix domain containing 4)
- Chdh (choline dehydrogenase)
- Cisd1 (CDGSH iron sulfur domain 1)
- Cisd2 (CDGSH iron sulfur domain 2)
- Cltrn (collectrin, amino acid transport regulator)
- Cluh (clustered mitochondria homolog)
- Coa8 (cytochrome c oxidase assembly factor 8)
- Coq6 (coenzyme Q6 monooxygenase)
- Coq7 (demethyl-Q 7)
- Coq9 (coenzyme Q9)
- Cox17 (cytochrome c oxidase assembly protein 17, copper chaperone)
- Csl (citrate synthase like)
- Ctf1 (cardiotrophin 1)
- Dguok (deoxyguanosine kinase)
- Dnajc15 (DnaJ heat shock protein family (Hsp40) member C15)
- Esrrg (estrogen-related receptor gamma)
- Fmc1 (formation of mitochondrial complex V assembly factor 1)
- Gamt (guanidinoacetate methyltransferase)
- Gpt2 (glutamic pyruvate transaminase (alanine aminotransferase) 2)
- Hacd2 (3-hydroxyacyl-CoA dehydratase 2)
- Hba-a1 (hemoglobin alpha, adult chain 1)
- Hbb-b1 (hemoglobin, beta adult major chain)
- Hint2 (histidine triad nucleotide binding protein 2)
- Hoxa11os (homeobox A11, opposite strand)
- Hspd1 (heat shock protein 1 (chaperonin))
- Htra2 (HtrA serine peptidase 2)
- Ide (insulin degrading enzyme)
- Immt (inner membrane protein, mitochondrial)
- Kcna1 (potassium voltage-gated channel, shaker-related subfamily, member 1)
- Lclat1 (lysocardiolipin acyltransferase 1)
- Lep (leptin)
- Lepr (leptin receptor)
- Lmna (lamin A)
- Mff (mitochondrial fission factor)
- Mldhr
- Mmut (methylmalonyl-Coenzyme A mutase)
- Mrpl22 (mitochondrial ribosomal protein L22)
- Mrpl3 (mitochondrial ribosomal protein L3)
- Mrpl44 (mitochondrial ribosomal protein L44)
- Mrps12 (mitochondrial ribosomal protein S12)
- Mrps18c (mitochondrial ribosomal protein S18C)
- Mrps22 (mitochondrial ribosomal protein S22)
- Mrps34 (mitochondrial ribosomal protein S34)
- mt-Co1 (cytochrome c oxidase I, mitochondrial)
- mt-Tk (tRNA lysine, mitochondrial)
- Mtfr1 (mitochondrial fission regulator 1)
- Mtg1 (mitochondrial ribosome-associated GTPase 1)
- Ndufaf2 (NADH:ubiquinone oxidoreductase complex assembly factor 2)
- Ndufs4 (NADH:ubiquinone oxidoreductase core subunit S4)
- Ndufs6 (NADH:ubiquinone oxidoreductase core subunit S6)
- Noa1 (nitric oxide associated 1)
- Parl (presenilin associated, rhomboid-like)
- Pdx1 (pancreatic and duodenal homeobox 1)
- Plec (plectin)
- Pnpla8 (patatin-like phospholipase domain containing 8)
- Polg (polymerase (DNA directed), gamma)
- Polg2 (polymerase (DNA directed), gamma 2, accessory subunit)
- Pon3 (paraoxonase 3)
- Prss55 (serine protease 55)
- Ptcd2 (pentatricopeptide repeat domain 2)
- Rnaseh1 (ribonuclease H1)
- Sat1 (spermidine/spermine N1-acetyl transferase 1)
- Sco2 (SCO2 cytochrome c oxidase assembly protein)
- Sdhd (succinate dehydrogenase complex, subunit D, integral membrane protein)
- Shmt2 (serine hydroxymethyltransferase 2 (mitochondrial))
- Slc16a13 (solute carrier family 16 (monocarboxylic acid transporters), member 13)
- Slc25a4 (solute carrier family 25 (mitochondrial carrier, adenine nucleotide translocator), member 4)
- Slc25a48 (solute carrier family 25, member 48)
- Slc41a1 (solute carrier family 41, member 1)
- Snca (synuclein, alpha)
- Sod2 (superoxide dismutase 2, mitochondrial)
- Sqstm1 (sequestosome 1)
- Stmp1 (short transmembrane mitochondrial protein 1)
- Surf1 (surfeit gene 1)
- Taco1 (translational activator of mitochondrially encoded cytochrome c oxidase I)
- Tfam (transcription factor A, mitochondrial)
- Tfb1m (transcription factor B1, mitochondrial)
- Tgm2 (transglutaminase 2, C polypeptide)
- Thra (thyroid hormone receptor alpha)
- Tk2 (thymidine kinase 2, mitochondrial)
- Tmem135 (transmembrane protein 135)
- Tmprss12 (transmembrane (C-terminal) protease, serine 12)
- Tppp2 (tubulin polymerization-promoting protein family member 2)
- Trp53inp1 (transformation related protein 53 inducible nuclear protein 1)
- Tspo (translocator protein)
- Uqcc6 (ubiquinol-cytochrome c reductase complex assembly factor 6)
- Uqcrfs1 (ubiquinol-cytochrome c reductase, Rieske iron-sulfur polypeptide 1)
- Vdac3 (voltage-dependent anion channel 3)
- Wdr45 (WD repeat domain 45)
- Zfp106 (zinc finger protein 106)

Identifier: MP:0010954
Synonyms: abnormal oxidative metabolic process; abnormal oxidative metabolism
Parent terms: is a abnormal cell physiology
Child terms with annotated genes: abnormal respiratory electron transport chain (99); abnormal aerobic respiration (31)
